Set: supragenual nucleus
Species: Mus musculus (genes given as human orthologs)
Database: Harmonizome dataset Allen Brain Atlas Adult Mouse Brain Tissue Gene Expression Profiles
Set type: tissue
Association: gene-tissue associations by differential expression of gene across tissues
Measurement: gene expression by in situ hybridization

High expression (920):
SCAP, GPR160, MAGEE1, SPTLC2, GALR2, MOCS2, AP3S2, TINF2, LDHD, PCDHGA3, STIP1, CCDC106, MICOS10, GHRH, CEP295, SNAPC1, SLC2A1, MIP, CHDH, CLPS, SLC35B1, NME5, GFRA3, PTGR2, GIMAP4,
KIF13B, RINT1, PRXL2B, MCOLN1, RRM1, TAFAZZIN, RNF166, TMEM41B, TAS2R7, ERAL1, MIX23, SGPL1, ABTB1, AICDA, MAP2K3, EVA1B, CCDC61, COQ9, UTP15, EIF3J, ADH5, RIDA, GNS, MYH7, AOC2,
POLH, RSPH3, OCA2, NPHP3, SLC2A2, NINL, AVPR2, SNX6, RAG2, KLHL26, PRDM2, SYN3, POU2AF1, MAPK12, MAP1LC3A, CRAMP1, XKR5, ADAMTS16, TPPP2, HAPLN2, RLN3, CHURC1, SCRIB, TMEM260, COLGALT1,
OFD1, TSPAN32, RAD50, MYRF, SLURP1, ABCC2, CSTB, OR6A2, BLVRA, CFLAR, CGAS, SSBP3, POU2AF3, TRIP11, FTMT, KRT40, CORIN, TNN, SYCP2, BOD1, PRDM14, SHOX2, USP54, SACM1L, IDUA,
LRRC47, ITGAD, CAPZA3, MED19, UCN, DCAF11, IL7R, HAPSTR1, KRT84, MCF2, MMACHC, PC, EPS15L1, CPAP, RAB11A, TRAPPC8, SLFN5, NUP210, FAU, RAVER1, BICD2, LRP2BP, COA3, RALGPS1, FBXO28,
TYW2, FAM124B, ALLC, GABPA, SPMAP2, CNNM2, COG5, STC2, KIFC3, STX16, FOXA3, NKIRAS1, PNPLA5, DMAC2, TTC39A, TSSC4, KIF26A, PRPF4, ZNF397, PARD6G, VCAM1, TSHZ2, TTC34, APBA3, KLC4,
CSTA, CDC42BPG, GOT1, RRAGC, ABHD8, ZFX, KRT18, ABCF1, PDE6D, LATS1, RIC3, ANKRD28, LSM10, LYRM4, HOXB13, IGF1, GFRAL, TMC2, PSME3IP1, MPHOSPH10, HSPA9, DGKE, THOC5, MBTPS2, LIMD1,
RAP1GAP, BIN3, ABHD2, MAP3K4, CCR4, SYT4, USP40, ETNK2, HECTD2, ATP8B1, THUMPD2, AMER1, TFPI, AARD, PNMA5, PSMC1, POLRMT, PRAM1, DMAC2L, CLTC, DMP1, ERAP1, VEPH1, PLBD2, GPHN,
ACSL5, TTC14, FBXO33, KPNA6, KAT8, GUCY1A2, DMBX1, ZNF217, NT5C3B, TNFSF4, FASTK, MFSD12, N4BP3, RGS5, NDC1, PSMB11, GALNTL5, ATP5MC3, SERAC1, MINPP1, VWA8, PLEKHB2, UHMK1, FAN1, CLUH,
FRY, CXCL3, PTBP2, ABCD3, ADIPOR2, OTX1, UGT8, HS6ST3, SOWAHB, CD36, DAAM1, UGT2B17, NOM1, CALR, F10, SMG6, PLPPR1, EHF, IMPA1, PDCD6, HCN3, UBE2V2, PARPBP, ACTB, PKLR,
TRAP1, MAPK13, BMPR1B, ZBTB49, SH2D3C, MICU2, CCDC6, FAM227A, CSF1, PRR5L, MAB21L1, EPGN, SRD5A3, MYRIP, NRF1, WNT8A, GREB1L, SELENOI, ABCC5, HSPD1, PLIN3, FGFR2, LCTL, TEX44, NAP1L3,
MINAR1, TSHB, PPP1R13B, EXOC6B, PBDC1, SKP2, EHMT2, FIG4, SENP5, SEMA3D, KLHDC8A, MKKS, WASHC5, ELF4, BOLA1, CCT7, HDAC6, PIGP, PJA1, PTGER1, SDCBP, ELOVL1, GLYAT, CHRNA1, AP3B1,
ENPP4, CEP162, LOC100505767, LNX1, DENND3, PDZD7, MOV10L1, ISCA2, PANX2, SMIM23, TMEM175, EMILIN3, OTOR, SCYL3, MRS2, LOC102288414, YTHDC1, OSBPL1A, SLCO3A1, MSH5, REL, CDC50A, SNRNP35, PCSK7, SDAD1,
SOX18, GAS2L1, IVD, CSRP2, UBE2D1, RPL28, NDUFA7, UBXN11, HMGB4, BIVM, CTRL, ELAPOR2, ZNF641, CLDN23, CYP2S1, ZNF790, MAST4, SEMA3B, PBLD, SIGLEC8, SEL1L, LEPROT, ATP5PD, SPATC1L, TTC16,
PANK4, MGAT4B, ATP5MC1, PKNOX1, MRPL10, TFAP2C, MVB12A, FUT4, BABAM1, TSPAN6, TMEM67, TRMT112, ELAVL3, MAP1LC3B, IFNE, XCL1, LRRC27, ERMARD, TAF7L, MBD4, AARS1, COX19, RHOT1, NUDT22, MAB21L2,
BPNT1, CCDC38, ACTN2, NEURL1B, KIRREL2, PSEN1, EIF2AK1, STARD10, DYTN, ZNF454, WWOX, YIF1A, ARV1, PLEKHN1, SIRT2, YWHAE, ZFP2, LETM1, FMO4, CST3, DSC2, PLXNB3, TYW3, STARD9, IDH3B,
ABLIM2, RAB22A, CREB1, ARTN, ZFYVE16, IRX4, RAB29, PYGB, LIPE, PHLPP2, OCLN, PADI1, TMCO1, PNPT1, POLD4, PRPF40B, RAD18, SLC12A6, KRT26, PTPN20, TPO, GP1BB, C1orf159, C1GALT1C1, DNM1L,
SFXN4, ADSS2, SLC35D2, KIF1A, AKT1, IQCH, PDGFRL, MECOM, NDUFS3, SMAD1, PDCL, LOC100129924, HSPA5, LNPK, EBF2, UBE2J1, TM9SF4, UGCG, FRRS1, SNRPD3, SLC25A3, TMEM250, FLT3LG, PHLPP1, CNOT9,
DYDC2, DDX49, TMEM255B, TMEM72, TUBGCP6, HCAR2, GARS1, MED22, NELFB, CCDC116, P2RY13, GLTPD2, OR4N5, PACRG, RB1CC1, C18orf54, REM1, ALDH5A1, GINS1, SS18, B3GAT3, RHOA, BCL2L14, BNIP3L, RNF128,
ARMCX5, ACADL, SDHB, BLOC1S1, DDX25, TMEM192, ZNF786, DUSP12, EIF4EBP3, TMEM253, PGAP4, DENND4B, SPATA20, WDR17, MAP1S, HOXA3, CCDC184, HLX, SGO1, ZSCAN30, IPO4, SLC31A2, GREM2, TSSK3, LNPEP,
PRR18, TASL, DOK7, RMND5A, RGS10, MYOD1, ZNRF4, TDRD5, BCL10, GPX2, MICB, UGDH, MRPL13, GJB1, ZC3H12C, NEDD1, ZNF251, MPC1, LOC728392, HSPH1, RMP64, PRELP, FOXI1, TPT1, TRAPPC3L,
M6PR, WDR20, NSD2, C1QTNF9B, DCLRE1C, RXFP1, MYO1D, PTTG1IP, NEURL2, CELSR1, RAB20, CKAP2L, MARCHF5, CATSPERZ, ROPN1L, MRGPRX2, C1QB, OLFM2, HEXD, FNDC5, ATP1B4, SLC25A10, ZNF559-ZNF177, KCNE3, IFT70B,
EMX2, PTCHD1, ITGA11, MMAA, KPTN, RPL24, FRMD4A, ITPR2, ANKRD10, MTNAP1, CACNG1, PPP1R14A, PKD2L1, ART3, FLYWCH1, NT5C2, CTBS, ACSL1, SH2B2, PLEKHM1, CHMP2A, PPCS, LCN6, DRC4, LY6G5B,
TMX2, LRWD1, GALNT1, LAMB1, TMEM126B, QRICH2, GAB1, NOC3L, ZUP1, GMPS, ST6GALNAC4, TRMT10A, ADSS1, SPAG4, SPR, PDGFRB, DLC1, MROH1, EFCAB14, SAMD15, LCN9, DUSP13B, SNX32, ENO1, WDR18,
CNTNAP3, HP, ALOX5, MRGPRG, KCNK7, SUSD2, CCNL1, ODR4, LPIN1, JHY, PLA2G6, LMNA, FSIP2, DSTYK, AURKA, ANKS3, ORMDL2, ARHGAP21, CREBRF, LIMK2, SALL3, SLC16A5, KYAT3, CFAP95, KIAA1328,
NDUFA1, CHCHD10, MRPL4, ACAD8, C4orf51, S100A16, MED8, FLRT1, GNG5, PI4K2A, RBL2, PIGX, LARP4, PALB2, CGNL1, WNT11, TLL1, TALDO1, SPTSSA, FAM170A, ZSCAN10, NDUFB6, ISOC1, CPEB3, KEAP1,
MCM9, OXSR1, JAM3, MAPK15, NPC1, FASTKD2, SNAPC3, HNF1A, EFS, CATSPER1, DRG2, DPYSL2, NLRC4, LSM14B, NOAZFP, PRPS2, C11orf24, PNPO, CEP170B, TNS2, MAPK10, PHKG2, IFT81, CLASP2, DUS2,
SDR39U1, PPIB, MTREX, IHO1, TAAR5, CDC16, ELAVL2, MED4, DHX35, ZNF622, FRS3, IRX2, MID2, RASGRP3, OSBPL7, BEND3, RHBDD3, APOL2, PDSS2, KCTD20, NDRG1, CLOCK, TLN1, PARP12, FSCN3,
NXN, ESRRB, VEGFB, DCAF4, TSTD2, SLC28A3, MCCC1, MASTL, SUPT4H1, NDRG2, DNAJC27, RAF1, ATP6AP2, HOPX, PYCR1, TBC1D25, CD274, RNASE2, ASCC1, CDC25A, ZSWIM8, SLC25A11, GMEB2, TIGD4, CLASP1,
ZC3H11D, TRAPPC11, ABAT, TMEM232, TTBK1, DNAJB13, TUBD1, PIK3AP1, PDSS1, CDH20, NIPSNAP2, LAX1, NPM3, AWAT1, ZNF865, DRC10, CISD1, SMPDL3A, AGO1, RING1, SCN1A, IGF2R, FA2H, DTNBP1, PLEKHH1,
TTBK2, ADGRG4, APBB3, TEFM, ARL5B, RASA1, LAMTOR2, IQCJ, EEF1AKMT1, RAB9A, PRDM10, PDHX, ESPL1, FXYD3, B3GALT5, DYNC2I1, SLC25A17, SMARCC2, UQCR10, ZBTB4, OTP, OR52D1, GYS2, SYDE2, DBT,
SLC25A12, TIMM22, MRPL44, ALG1, CRTAM, BACE1, NDE1, POLG, TLE2, EXOC4, MARCHF11, FGF19, TMEM54, CEP20, ST6GALNAC2, SUPT3H, FERMT2, CANT1, GTPBP3, STAT6, IDO1, TM7SF3, TM2D3, TMC4, APCS,
NDST2, ARHGEF10, ZBBX, CBFA2T2, ACOT4, LRRC72, SERINC1, ATP8A2, MINDY1, SYCE3, PHB1, CENPP, ACP6, NDUFB5, DGKQ, SUDS3, EPB41L3, BPGM, TBC1D9, AIFM1, NOL7, SEC23A, TFRC, IGDCC3, RHAG,
RILP, MARK1, TPGS2, CEP72, ZSCAN29, SLC25A5, CUL3, NCOA4, ZNF438, SLC16A6, BPIFB3, OMG, DNASE1L1, ATP11A, CMTM5, TAS2R42, TONSL, CDADC1, SF3A3, OR7A17, C1orf115, DECR2, DYNLT4, ABO, GRK2,
GPR37, PLEKHM2, INPP5F, TUBGCP4, LGALS3BP, IL5, LGALS2, LYPD3, UTP3, DNAH14, ZNF665, OLFM4, TEX36, CD320, CNGA4, ZNF717, LRAT, MAST2, RNF217, KCNJ16, DGAT1, PARP4, PADI2, LTAP1, CHUK,
CYTL1, COPS6, ATP9B, NUDCD1, UBQLN1, RBM18, SERPIND1, CIMAP1A, JKAMP, GTPBP8, SERPINF1, CARD9, DDX1, DNA2, GMEB1, FMNL3, NFYA, SPAST, AURKB, KANSL1L, LRRIQ1, KCNJ10, SST, TCEAL6, GAN,
MFSD11, MOK, AGGF1, ATL3, SFN, HECTD1, CDR2L, SNURF, SLC5A1, ECI2, PDE7A, IDE, ZBTB14, ZNF704, TMTC3, KNL1, C4orf46, PLOD1, OR1D2, TTC12

Low expression (666):
USP15, EDARADD, PHTF2, TSLIG2, CIDEC, TRAF1, PCDHB3, NAA15, CORO1A, KRT15, NAA35, MAIP1, ZNF638, HTRA3, TLCD4, SPEM1, NCAN, BKGD, PLEKHF1, MYNN, MEI4, MEF2D, TMEM88, FNDC7, GALNT18,
MTG2, SACK1A, SSC5D, SIL1, MYL1, OR5A1, SCAMP4, HK2, MRPL38, OSBPL10, ERLEC1, SH3TC2, PRR23A, GPR137C, GET4, SSH1, PHC3, CDCA5, TBPL1, COL7A1, SLC25A41, BIK, CD79A, ESRP1, LRRC2,
GPR155, ATXN1, LUC7L, EAF2, UBTF, XKR4, CENPT, LOC728637, ISM1, RRP9, RSL24D1, MGAT1, SP7, LPAR2, DDIT4, GIMAP6, MCOLN2, NLRC3, MFAP2, ABTB2, ANGEL1, FBXL20, FAM89A, HLTF, HTRA4,
BTBD3, AGFG1, THAP12, UPK2, TOP1, ISY1-RAB43, GP9, ARB2A, EPC2, NETO2, NTMT1, SCAMP2, CTPS2, MPIG6B, NPFFR2, SLC43A3, NMI, ARF4, SCN3A, PDE8B, PHAF1, CRISPLD2, SELENOS, RBM28, IL17A,
KLK5, ICAM2, DGKK, NCBP1, RNF2, ZHX1, MICAL1, GUSB, FGL2, CYP2C9, HEG1, CLIP1, FAM32A, CSTPP1, LRRC8B, STK11, FGF9, DDX54, SLC19A3, MLF2, ICOS, SPATA21, CPT1B, MRI1, SERTAD2,
MED26, XYLB, EYA1, CBX2, DIRAS2, CDX1, PLA2G3, ILKAP, FAM20A, XRCC4, RGMB, NHP2, LDB2, SLAMF6, MCCC2, PIGA, INTS13, SLC3A1, TMEM164, LAP3, HOGA1, ADRA2C, DIDO1, H2BC18, LYPD1,
PLXNA2, HIGD1C, NXNL1, SOFU1, RNPC3, TMEM213, PDZD8, ZCCHC7, GUCA2A, CD2, SMIM24, GMPR2, PCDHGB3, GPR132, PCDHGB2, BPTF, LALBA, WDR19, SPDYA, RAB5B, BAZ1B, THAP11, FLNC, C5orf47, PAH,
TEP1, MPLKIP, SYNGR4, PRKAG2, INO80, CDK5RAP1, SLC4A11, NDUFS4, ESCO2, CENPE, SLC41A1, RPE, SLC38A5, PDK1, F2RL1, RASA3, CDPF1, SLC52A2, NAGS, PLEKHA1, CDK5R1, EFHB, RASL10A, IL12A, MED30,
PDS5B, ZGRF1, TMEM121B, BORCS7, CEP290, NAAA, DCST1, EDAR, LOC152586, CALHM2, SORCS2, HEBP1, CFAP119, HNRNPM, STRA8, GPR152, MAP10, TMC3, USP30, TIMMDC1, ZAR1, CCDC169, PIGL, CYRIA, SUSD6,
DHX32, RAPGEFL1, FNDC11, UNC13B, POLR3H, CALHM6, DIABLO, NFE2, EXTL3, MTMR2, PRSS16, CREG2, ITGAL, ARHGAP9, SBNO2, TIMM10B, MRPL36, PAN3, HHIPL2, PROZ, ESRP2, PDIA5, CD47, GPR4, MAK16,
PPP1R3C, GFRA2, GUCD1, DDAH1, AMOTL1, TOM1, LHFPL4, SYPL2, ORC2, ZFP36, GBA2, SDS, CEACAM19, ETV4, AREG, GGA1, B3GNT4, FZD1, PCSK2, RPS6KB1, CACNG3, COA5, FAM110A, DDX46, DNASE2B,
GPR156, GIT1, STOX1, SPATA32, GDF6, PLXND1, HOOK1, RCSD1, KLF10, DNAJC28, GNAQ, LCMT1, MYOZ1, FBXO47, PHF23, AHSG, ECD, TERT, DERL1, OXCT1, MGME1, LOC646862, FABP6, TGM4, POSTN,
TOMM6, IRF5, ETV1, TWF1, ST6GALNAC1, SLK, CDNF, CD7, SOX30, RAB40B, NUB1, AGPAT5, CPNE8, GRIN1, MAP3K5, FBXO48, ROR1, POMGNT1, BCL2L11, KLC3, COQ10B, SDHAF2, VSIG4, PLA2G15, DDX56,
ABHD13, LYSMD4, ETFBKMT, FTSJ1, CBX1, SCN11A, ARMCX2, TP53I11, SVBP, KCNS2, SCAI, BRMS1, CD28, ZC3H10, VMP1, RPH3AL, GAS7, LRG1, POLR1D, MALT1, CDC42SE2, MAN2A2, NSL1, NARF, ZNF282,
IPO9, TAS1R1, CYP4A22, GUCY2C, FAM167B, BRICD5, PPP1R17, ARHGDIB, RPL18A, CPSF3, CYP8B1, SPOCK1, APOH, CHTF8, ATP6V1B1, SIKE1, BROX, CCR5, TPK1, IDO2, TMEM144, DCTN2, NOPCHAP1, ELMOD2, CAMK2B,
CINP, DUOXA1, KDELR1, NKG7, ATP6V1D, SLC50A1, THBS1, USP13, GTF2E2, C1QL4, ARHGDIA, FOXH1, IL17B, SPPL3, MORC1, DCTN5, GIN1, CYP1A2, CRYZ, PPP6R1, CD109, MS4A1, PSMB5, CABCOCO1, PRKCG,
PFAS, RAP1B, KIF3B, SPRY4, FGD1, C19orf53, SIRPA, SLC33A2, TXN2, WDR45B, GDNF, RAI2, ZBTB35, PHF10, GPR39, CASK, TIPE2, SAXO5, CSN3, TAL2, CCNC, C1RL, GNB1, SGCD, RTL1,
ABHD16A, DIMT1, SOCS6, CFAP410, FOXK1, KCTD13, CHD4, SLC47A1, GARIN5B, SLC27A5, SSX2IP, PRND, MNT, MRPL51, LHX6, TRIM60, CDK10, FRMD6, EXOC3L4, WSB2, ZGPAT, DOK3, TTC13, NOC4L, EPX,
CCDC110, NAT14, HDAC9, NSMCE4A, PLPP6, ATP23, HOXC8, SESN2, KCNU1, PCP4, SARNP, SMC5, AADAC, LUZP2, SHISA9, DLG4, SIX2, SHARPIN, CMKLR1, STX11, DMAC1, ADAM12, PTH2R, TIA1, SBSN,
ENPP1, PCSK5, SHISA5, C1orf56, KCNK2, ZFAND1, PSMD11, SCLY, ATP6V0A2, KIF2C, VPS33B, SYNGAP1, SERBP1, PSMC3IP, DNAJB5, XPO7, STIM1, RBKS, CCL21, OR1Q1, ARL6IP5, PRSS46P, ABCA8, XPA, C8A,
ANKRD53, NME3, DVL2, EMILIN1, UNC45A, GTSF1L, KRAS, JPH4, SPTY2D1, RNF25, TPGS1, PKP4, CDC20, ATF7IP, ZPLD1, C9orf78, SYTL4, NXT1, ASRGL1, FAM131A, ICAM5, CSE1L, SLC46A1, MED13L, RAD54L2,
OR51E1, PRKAR2B, MBOAT2, WDR83, PPP6R2, IGFBP5, OR10S1, RSPH6A, OXSM, MAJIN, ETV2, SRRT, CTDNEP1, MFAP3, ALG3, EXOC3L2, INTS7, OR4Q3, KY, STAMBP, CASTOR1, SLC30A2, CXCR3, DHRS3, CDK4,
LRFN4, UBALD1, PTS, ANKRD60, ZMAT1, KLK12, SPMIP8, MIDN, TH, LRRC42, SETDB2, SI, YIPF7, VKORC1, POGK, GDPGP1, TM4SF4, CHST4, GAPDHS, TTC8, MINDY2, HPRT1, TMEM234, HHIPL1, ZC3H12D,
CCDC9, ITIH2, AMIGO1, TOX3, RAD54B, ASXL3, ACTL7A, WARS2, OR4B1, ASIC1, FZD5, SLC66A2, DRD5, USF1, HMGCR, DGKH, YIPF4, MAZ, KRT7, HSBP1, PLCH2, ST8SIA6, VWA2, CPS1, AJAP1,
CITED2, GTF2F2, SLTM, RELN, ZFAND3, DOCK2, HSPB7, IQGAP3, CDCA3, STXBP5, TASOR, CALML4, SCN5A, TBCCD1, AGXT, QTMAN, HOXB4, PCDH20, CIT, PSRC1, SFTPD, FNDC3B, PRADC1, ITGB3, MOAP1,
RAB11FIP4, ARFGAP1, CERS6, PADI6, CACNA1D, SF3B3, U2AF2, AOC3, ARK2C, QPCT, EDN2, RASSF10, RGS9, DHX33, ACAP3, DNASE1L3, AIG1, MARK3, SLC2A10, SAXO2, DLGAP4, DHDDS, ZNF646, MSC, DOCK4,
PREX1, UBE2W, CPNE4, TRIM54, SYNPO2L, FGFR4, NUMB, HVCN1, LMO2, TMEM14C, CEP89, NUFIP2, C19orf25, TMEM116, CDK7, QRICH1
